Contracture
Homo sapiens, Rat Genome Database disease ontology annotations

Prolonged shortening of the muscle or other soft tissue around a joint, preventing movement of the joint.

Identifier: DOID:9006836
Synonyms: Contractures
Parent terms: is a muscular disease; is a arthropathy
Child terms with annotated genes: Bethlem myopathy (6); lethal congenital contracture syndrome 3 (1); restrictive dermopathy (4); Wieacker-Wolff syndrome (1); BCARD syndrome (1); X-linked Emery-Dreifuss muscular dystrophy 1 (3); contractures, pterygia, and spondylocarpotarsal fusion syndrome (4); Winchester syndrome (1); congenital myopathy 6 (2); congenital limbs-face contractures-hypotonia-developmental delay syndrome (2); histiocytosis-lymphadenopathy plus syndrome (1); stiff skin syndrome (1); congenital contractural arachnodactyly (3); Van den Ende-Gupta syndrome (1); Marden-Walker Syndrome (1); Warburg-Cinotti Syndrome (1); Hereditary Fibrosing Poikiloderma with Tendon Contractures, Myopathy, and Pulmonary Fibrosis (1); Hip Contracture (11); Wiedemann-Steiner syndrome (5); JOINT CONTRACTURES, OSTEOCHONDROMAS, AND B-CELL LYMPHOMA (1)
Evidence codes: EXP inferred from experiment; IAGP association of genotype and phenotype; ISO sequence orthology

Genes annotated directly (6):
- ADAMTSL2 (ADAMTS like 2): EXP from CTD PMID:18677313
- ANTXR2 (ANTXR cell adhesion molecule 2): EXP from CTD PMID:12973667
- COL1A1 (collagen type I alpha 1 chain): treatment, ISO PMID:26097527
- COL3A1 (collagen type III alpha 1 chain): treatment, ISO PMID:26097527
- PRG4 (proteoglycan 4): EXP from CTD PMID:10545950
- SLC26A2 (solute carrier family 26 member 2): IAGP PMID:21155763

Further genes annotated to more specific terms (48):
TSEN2, PIEZO2, SNAPC4, SCARF2, LOC126807501, KMT2A, FAM111B, ZC4H2, ARID1B, NOG, SCN1A, MYHAS, MYH3, COL4A2, DDR2, SELENON, NFATC2, FBN1, LMNA, SLC29A3, SUN1, TTN, COL6A2, FBN2, CHRNG,
COL1A2, NSD2, ZMPSTE24, SMC1A, COL6A1, CHRND, COL6A3, MMP14, MYH2, FST, CHRNA1, SYNE1, EMD, PIP5K1C, NALCN, SLC27A4, TRPV4, MAP2K1, SMC3, CHD7, PLOD3, COL12A1, GBE1
